Gene set: dorsal cochlear nucleus
Species: Homo sapiens
Database: Harmonizome dataset Allen Brain Atlas Prenatal Human Brain Tissue Gene Expression Profiles
Description: The dorsal cochlear nucleus (DCN, also known as the 'tuberculum acousticum'), is a cortex-like structure on the dorso-lateral surface of the brainstem. Along with the ventral cochlear nucleus, it forms the cochlear nucleus, where all auditory nerve fibers from the cochlea form their first synapses. [WP,unvetted]. (Uber Anatomy Ontology, UBERON_0002829)
Set type: tissue
Association: gene-tissue associations by differential expression of gene across tissues
Measurement: gene expression by microarray

High expression (1637):
ATP6V0A1 CYP46A1 CLLU1-AS1 TRPC5OS PAIP2B IGSF23 IFT54 TET3 PLXDC1 ISX REDIC1 SLC26A9 ZNF425 SLC12A1 SCIN CMTM2 TSLIG1 TGFBR1 FABP1 LINC02076 SMIM10L2B CLPB ANGPTL8 C10orf71 TAS2R9
GAPT RIN2 RHOXF2 ONECUT1 ANKRD24 UNC5CL RANBP10 PPP1R3E MST1R NHSL2 LINC00907 ALOX12P2 TRAF1 LOC100288798 RHOXF2B GCNA CDC42BPA SLC5A3 IGSF9B SPATA31H1 CAMK2N2 PEAK1 CPB1 FLJ11292 SLC9A1
SRRM3 PROKR2 LRCOL1 NOS1AP ESRRA VSIG1 ATXN7 TRIM9 LILRA3 DYNLT2 PNPT1 HOXD11 PGBDF SIPA1L3 ZNF324B ALDH8A1 ATOH7 SPRR1A SOX7 GABRD LOC100129935 ZNF280B UQCC4 BRICD5 NTN5
ANGPT2 BSPH1 PLEKHA4 RPS6KL1 PHETA1 MAPK8 ONECUT3 MAZ ZBTB11 CACFD1 PLCXD3 MAP4 CD200R1 OR5K1 ALPK3 C3orf36 PPARGC1B CTIF ZNF768 MAP2K3 FOXRED1 ONECUT2 CLEC2A MAS1 C20orf96
PLS1 GABRR1 LIF KCNC1 AQP4-AS1 SSC4D VCX PRDM15 FAM167A MMP10 PNLDC1 ATP13A5 LINC01312 MSMB VCX3A PDCL2 TNFSF18 MX1 LINC00174 AFP GP5 GHITM CCDC136 OR5K3 LINC00158
TMEM213 DIXDC1 SKOR1 RBM19 MAPK8IP1 VCX2 SLC25A40 ZNFX1 RYR1 LRAT ODAM SGCA SLC9A8 MYBBP1A MAFB ZNF841 NFKB1 SDR16C6P SSR3 SERAC1 CDH20 RASL11A CD226 FCER2 TTLL5
CLEC4G EQTN SSH1 ZNF321P LGR6 MORC1 BLK LINC03122 RAB25 NR2C1 ZNF280A TMIGD1 SMG1P7 EHD3 TRIM67 SCMH1 UNCX POLDIP2 MS4A15 NPIPB4 TRIM63 PRRT3 UBE3C BCL2L15 HPR
CD151 DNAJC11 FLJ25758 ST20 LOC100132306 ARNT GPLD1 SRRM5 CEACAM6 ZFP3 SPTB EEIG2 SLC15A3 AADAC TRMT2B LAD1 MAT1A SMPX RFESD FAM110C PPP3R1 ATP2A3 TTC39C NCLN CLCN1
ARHGAP39 ODAD4 SECTM1 SLC4A9 SH3PXD2A DEFB114 CYTH1 SH2B3 C11orf86 SLC25A3 SPESP1 AKR1D1 HS6ST1 FRMD4A TMEM176A FAM53A PTPN18 KASH5 FMO2 SOST SYNPO2L ARHGAP9 CD27 DDX51 FBXO40
ELOVL7 TDRG1 YWHAG LRRN4CL KDM7A-DT ADGB TASL FAM234A MS4A12 ABCA9 CHST4 MATN1-AS1 POTEF FANCC S1PR3 CYCS C3orf22 NOBOX EVX2 MAST2 LGALS13 CAPZA1 TAMM41 JARID2 ZNF584
SUGT1P4-STRA6LP-CCDC180 ENTPD7 USP46-DT WAS IRF4 FZD6 UGT3A2 PRICKLE3 HTATIP2 COL6A6 GPR107 TPRXL TMEM37 LINC00917 LOC100294362 NYAP2 FUT3 MAP6D1 SDC3 DPY19L1P1 FSIP2 AIFM3 CCL17 SAXO5 COX5B
TMEM176B NEB AP3D1 FAM171A1 GUCY2D UTP14A PRG2 C10orf53 ZNF569 ZSCAN21 VPS18 OSBP CARM1 CLLU1 ANXA9 OR4C16 TNIP3 XAF1 MMP13 CRYBA2 LY6K FYCO1 CCL27 LRRC28 TSPEAR
HS6ST2 SIGLEC12 GPX5 ERICH3 DNAJB2 EVPLL CYP2C8 PIK3AP1 FAM13A-AS1 SYNGR4 RETNLB AMT LINC00670 DEFB128 TMEM132D ATP5ME BORCS8 EVC TGM5 RHBDL3 PCNX2 GLYATL3 ZNF840P PPTC7 CBFA2T2
MIA2 FAM186B IRAK4 SCN4B PI16 ARCN1 MYOM1 MORN1 ALLC RPL13AP6 ZNF165 MYL12A KHDC1L GOLGB1 INTS4P2 TARS2 ZBTB8OSP1 NAA11 PRF1 SLC25A5-AS1 WDR93 IL2RG TLCD2 GALNT17 SNX30
ADPRHL1 NUTM1 PDE6A ZNF398 RHCE ATP5IF1 NRIP1 EIF5B ZCWPW1 DNASE1L1 RP9P SLC6A8 NPHP1 COX7B MYH15 LINC00261 MSI1 SYT2 ZNF598 RAVER1 NPS MEX3C NDUFA8 RAPGEF6 STMND1
KCNH5 C10orf62 KRTAP9-2 SAMD4A SLC4A2 SLC29A1 ORM2 ARNT2 CA7 JHY NRXN3 LANCL3 MGC24103 MIAT MAP3K9 NALF1 ADCY9 PRR5L LOC728470 MAVS SLC2A11 CTLA4 OPRM1 RPS6KA6 FBF1
CD163L1 GJA9 RBM46 CD86 UCN ATP1A3 FILIP1L GABPB2 SEC14L4 BAG1 GBP3 FAM25A PABIR2 VAMP8 SPATA31D1 FAM9B USP29 ZNF671 AMD1 VSIG8 PARS2 WASHC2C CGN LGI2 OLIG1
ACOXL SERPINA6 RPH3AL SPATA31D3 ABCF1 GRB7 MITF ATP13A4 MYH4 ADIRF EDN2 ATP5F1D TRIM7 GREB1L NCF1 IGFBP1 ZNF544 ARAP2 KRT83 NR2E3 ETV3 ALPI P4HA3 PYGM SACK1A
ANKRD31 MROH2A MRPL35 CYP2D7 FAM74A4 PRY2 KIF21B OR1D2 TAFA3 TGIF2LX VPS36 SDC4 LYPD8 PAX2 MCF2L2 CLCN3 TIMD4 OR14I1 GNGT1 CYP3A5 KDM8 RAB3IP TLN2 RBFOX3 SEC14L2
STK10 FAH LOC728743 PRAM1 TMEM233 SPATA42 CD244 LINC03042 PVALB BRSK1 SLC6A10PB ASB14 SPATA6 C12orf60 TRAK2 PPP1R3D LOC644852 RIMS4 TAFAZZIN TPPP2 LOC643797 FANK1 ITGA4 LRRC66 DDX4
CEACAM7 MAGEB4 GALNT15 CD300LF LINC01587 KRTAP4-6 BCO2 ZFAND4 CACNG8 VMAC MSMP PAX8 TRIM47 FCMR XAGE2 ENSA SHANK2 P2RX5 AP1M2 POLR1G CICP26 MACF1 HOXA7 ANK1 DNAJC4
PCP4L1 SIRAL2 KRT25 COX6B1 LOC729164 BTNL9 DDX11 SFSWAP PPP6R1 TLNRD1 IL15RA ZNF503 FNDC5 CENPBD2P DNAI2 PAPPA CHRNB3 CIMIP6 PIEZO2 BLMH GFER PPP1R3G TMT1B LOC100272217 TRAM2-AS1
SLC12A9 RPH3A DBNDD2 ADAM20 LRRC37A17P DNAJB12 MRPS24 LOC100131170 MS4A8 SLAMF7 SLC6A10P ABHD1 LAMP5 GPR65 RHBDF1 GYG2 NDUFB2-AS1 GPAT3 CLCN2 MAJIN CASS4 STRIP2 EGFL7 CUBN LRRC46
TEKT3 FAM178B KIAA1958 EHD4 ARID3C ZNF205 GJA1 CAVIN1 VPS41 LBX1-AS1 CIMIP5 TMEM38A TAF4 LOC199882 RAB17 GSTA3 COLGALT1 KRT27 ACTR2 ACYP2 MAEL FAM74A1 HCLS1 ADAMTS5 ITPRID2
MCRIP2 RASGRP4 TLDC2 CUZD1 OSBPL1A TMPPE TRNP1 TMPRSS3 TOX4 ATG4D GLB1L3 PLEKHA6 PSTPIP2 DMRTC2 GDE1 RGS3 CRISP1 CES4A STAP2 RANBP3 SPMIP9 UQCRH NDUFS1 LOC79160 FADS6
SIGLEC11 OR52N2 MTMR1 MAFIP STH CCDC198 VDAC2 LONRF2 MT4 SLC35A4 ZMAT4 CAPN10 ATP5PD GNRHR AFAP1-AS1 UQCRHL COX5A MRPS11 IDI1 DCUN1D2 GOLGA8IP NDRG2 CLDN3 NPY6RP TNFSF15
ZSCAN5A SCGB2A1 CRYGC GSTA1 FAM107A LINC01341 MARK2 DACT2 ZNF568 SPTBN5 ADAMTSL5 GPR179 PCARE ADAMTS8 LOC644450 RPS19BP1 ABHD5 LY6G5C LEKR1 TMPRSS11F LOC645166 BOLA3 HOXA-AS2 UBAP1L ACO2
ADHFE1 CARD9 TBC1D10C RP9 LOC100132705 EMC10 ZDHHC14 ANKS1A CD33 MTUS2 MINAR2 CDHR1 KLC3 TNMD IL12B PAXX RAX AURKAIP1 TUBA4A NR1D1 CPED1 DMBT1 OPA3 AQP3 GDF15
ABRA CERS3 RUBCNL GSX1 SCIMP KCNK12 ITGA8 REG4 EPHA1 RAB11FIP2 KGD4 ZNF513 SYCP2L GATD3 PLPP2 ETNK2 TCP11 GOLGA8O NSRP1 NDUFS8 PRINS TMEM61 TEX36-AS1 CRNN TMPRSS7
RAB27B PPM1H CABS1 MMRN1 TRIP12 TRIM15 MYH11 FLJ30679 KAZN MSANTD4 TENT5C SNX12 CFAP45 SIPA1L2 LOXHD1 FBXO31 CCNI GZF1 ABCB9 RARB MAP4K1 TG DNAI7 NUTM2E TCF23
ARHGEF7 TMEM184B LBP SIRPG AMTN PLAAT2 OR2AG2 NET1 SLC39A9 NOX5 KIF26B DEFB1 MRAP FAM171A2 TPT1-AS1 MXD1 CPLX4 SYT15 RNF214 LRP2 ANO7 TLK2 CCDC191 IRX2-DT BMP15
NLRP3 RPGRIP1 CT62 AGRP RUNX2 SLC7A5P2 GPR26 SYNPO2 LYPD5 RBMS3 PATE2 SLIRP-OT1 SSUH2 GDPD1 CC2D1A SIGLEC5 FXYD3 SIX4 PRKCB GSTA5 SESN3 LMO7DN ZNHIT6 NUP214 HOMER2
SLC37A3 ABCA13 LRRC43 GMPR MRPS12 ESRRG UBQLNL LINC02912 ARL4C LOC100132249 S100A2 DCAF12 HOXA2 HPSE2 CCNT1 HSPA2 GARIN5A SLC25A34 VSX2 PLPP7 TAPT1-AS1 HSPA4L XYLT1 IGIP DEXI
UBAC2-AS1 H19 FLJ12825 TTTY15 NCKAP5L SIPA1L1 COL5A2 ZNF663P IDH3A KSR1 FCRL5 SCUBE1 STEAP2 INPP5J SNORD22 IL18BP P3H3 LPIN2 LOC442572 SFMBT2 KNG1 LRRC70 FOXD3 CCK ARHGAP17
CLDN17 WDR86-AS1 UQCRQ LINC00896 BBOF1 DTNA UNC5B-AS1 TPO C3AR1 ETFDH DGCR5 MRPL21 GYPA ZNF469 INAVA P2RY8 RGPD1 LOC100049716 GATA2 SLC2A4 SYN3 LINC00632 CFAP298 ASGR2 LRRN1
ACOT13 TCF7L1 TUBA3C KCNC4 PURA GPR45 WDR24 OLR1 VAV1 ANKK1 BPIFA3 ANKRD40 ENPP6 TP53AIP1 STAG3L1 IL17B RFPL3 HDDC2 LINGO2 TMC6 MRPL41 FUT6 AGBL4 PIAS2 NEXN
PRKCD DYNC1LI2 NDUFA1 AVP CAND2 ORM1 LRRC38 CCNJL SPAG11B CH25H RTL5 TLL1 CCL21 TTC7B RAD23A CDH15 CELF1 C2orf15 RORA HMGN5 TOX2 LOC100126784 SLC60A1 SULT1A4 TBC1D23
NIBAN1 GLMN TMEM132E FASTK TBC1D4 C4A OVOL1 SACK1B OR8D2 MIA3 HAPLN2 NDUFV3 ELMO3 TCN1 UQCRB TTLL10 LMOD2 PPIP5K1 B4GALT6 PCNT SLC22A3 SLC38A12 LOC389834 ZBTB47 ANKS3
PTH1R EFCAB11 NWD1 ASZ1 NSUN6 WAC-AS1 LY6D CATSPERZ CILP S100A7 TRPV1 OCRL FAM20C ABLIM2 STARD6 TMEM214 LOC730234 CA8 PGA3 C3orf52 ALOX5 TTC21A LEAP2 LPAR3 DEAF1
FAXC MOB1B ZNF260 ZNF483 RANGAP1 WWTR1-AS1 RSPH3 PPP1R36 VSX1 RHBDD3 LRRFIP1 RHOQP3 CXCL2 FETUB SYT12 BMS1P20 EEF2K GANAB LOC100288367 CCDC106 HCAR3 PLCH2 PPFIA4 PCYOX1L MRPS21
ODAD1 METTL24 SLC5A8 FER1L6-AS2 BIN2 F9 CSF1R THRSP SULT1A2 DRC1 RASGRP3 LRRC8A RSPH14 ATP2B3 LAT2 SAMD15 SLC39A13 GCSAM WIPF1 ARGLU1 TDRD10 C2CD4D LOC442113 CCR7 AVPI1
SYNE3 UTS2 LTB4R2 NUMB SLC16A14 OR14C36 SP5 PHKG2 TSPAN8 NFE2L1 NANOG FRZB LINC01000 BNC2 MAGEC1 TAPBP GSTA2 FLVCR1 NEIL2 ITGA9 BSN HOXD3 ARID5A TSBP1 PRRC2C
RMI1 SNX21 CDRT15P3 TOM1L2 CFAP70 FLJ37201 EPSTI1 ZNF683 PHLDA2 CD177 INA UQCRC2 BDH1 ATP8B4 YJU2B CCND1 RASGRP2 COX19 SOX13 LOC100131532 TAPBPL ITGA7 PPP3R2 CA4 PRL
HOXA3 ADAM30 PMS2P5 KCNQ1 ZBTB6 SLC4A5 DNAAF11 BROX ARHGEF37 INVS OBSCN-AS1 AK8 C5AR1 NCF1C PIK3C2A TPPP ARHGAP29 NEFH LSAMP ZNF770 SLC33A2 CERKL DDX11L5 LUZP1 MYH10
NOS1 BCAT2 DNAJB13 MYO19 SYNJ2 PTPRT TUBA8 SNCB ZSWIM1 TRPC3 ZNF524 SUSD6 SPINK2 SPATA16 COL17A1 FA2H FRMD1 TTTY6B CFAP92 ALDOB SULT1C3 COX8C IGFBP5 HDAC10 OSBP2
AMPD2 HOATZ GPRASP1 RNF208 PIGL FAM81B ANKRD9 DSCR8 HDHD2 GNL3L SMOC2 UCA1 LSMEM1 MRPS25 ANKRD16 HBG2 LMBR1 PRMT8 RNF150 IDE YBEY MYCNOS BICD1 ANKRD29 VCY
HIGD2B CLIP2 MYOZ1 PTPRH SPRR4 GNG13 LOC100129781 MMP11 FBXO9 RAB6D PCDH9 OR8G1 GOLPH3 CNTNAP5 RAB3IL1 C19orf44 INKA2 DAND5 BARHL1 MPI DGCR6 PIKFYVE LOC389332 TLX1NB PAAF1
MEG3 CAPN12 DLL4 OGA FSCN3 JDP2 HOXB5 SCP2D1 NDUFV2 CFAP96 ABCC8 PMM2 GOLGA8EP HELZ CDH26 DEF6 PPP1R16B GPR84 ASPHD1 CFHR1 TRIM14 NOG LIN54 SERPINI2 PEBP1
MAF FAM184B MPP3 COL20A1 ROR2 DAPK2 MGC16142 KCNK4 PKM PTK2B AREL1 S100A10 CCR5 TBC1D2B ZMYND11 TEX101 GTSF1 LRRC8D TRIM71 CASP9 STON1 DAPP1 MEIS1 PAX3 MFAP3L
MIR1-1HG ARHGAP26 IQSEC1 C9orf50 PKP3 CLDN10 KIF13A MDH1 FMO4 LCAT MTND4P12 HOXB2 ZNF79 THRAP3 SLC37A1 ARHGAP22 ACAP2 CRACDL PLCL1 VIPR2 PPIG ARHGAP18 HJV NR2C2 TFAP2B
RPL13A FAM168B PCDHB3 PURB SCLY ELP6 DEPTOR PEX12 ATP5F1E ALDH5A1 SHFL LOC402644 STC2 TCP10L3 DST TMED10 MIA DNALI1 TAC1 PLEKHH1 GABBR2 CDADC1 KIR2DL1 TSSK3 TCHH
SHC1 LOC100129361 LOC100287525 LURAP1L HPDL TCEANC2 UNC5B KHDC1 SLC30A3 ARHGAP25 GRIN2B WASH3P MMP2 OR6Q1 CLEC18B PCDHB6 UNC13A SNRPN FLVCR1-DT CBLN1 PLD4 LOC283788 SPIRE2 CFAP210 HOXB3
CTNND1 TRAF5 LRPPRC C3orf18 LILRP2 TGFBI PANX2 ENTPD4 GPR50-AS1 NICN1 TMEM86A TCEAL6 TXNRD3 GPR158 SV2C PHOX2B RHAG DDHD2 AKR1E2 ATP1B2 B3GALNT2 OR1L4 SLC9A5 NEK8 LRBA
CRYBB1 ALOX12B ANKRD65 NDUFS5 AOC2 UGT2B28 AGBL2 WDR38 LRRC4C DCDC1 HS3ST3A1 FCHSD1 P4HTM STEAP1 PATJ VDR MYRFL COL4A1 MEGF11 SLFN5 GAFA1 TPI1 PCP4 POMP LOC729732
FKBP2 CAMTA2 LLGL1 LINC00622 SLC44A3 PIK3R3 RGS22 FAM170A TRAF3IP3 PIP5KL1 DNAJC22 FAM151A FCGR1A CEND1 GPX1 GJB6 RCBTB1 UGT2B7 DNAH11 SPAG17 GPATCH4 NLGN3 USP32 ZNF70 SYCE1
HOXC11 CAPN3 MS4A4A LCE5A BCAR4 GPR132 OR10K1 RGS16 BMP8A ARRDC4 PIM1 DEFB124 GALNT7 SYAP1 ASPSCR1 ACSM6 EVL MYH6 P2RX6 TOP3A CHADL SWAP70 CEMIP KLF8 CPLX1
ETV4 ATP5F1EP2 SLCO1A2 CD300LD-AS1 CHST12 GOLGA6L1 TNFSF13B RNF216 PDZK1 FAM120A2P USB1 MB ACER1 NEBL CDYL TUSC2 PARP14 LOC100294391 NKAPL SAMD12 EXPH5 TRAPPC5 ENTREP2 PRKAB1 CDIN1
RAB13 LOC644135 EIF3CL AGBL5 ASGR1 CLEC2L NAT16 MICOS10 SMPD5 ATP5MK SULT1C2 LTB ALDH3A1 SLFN12L RPL32P3 ARHGAP31 HSDL2 MT1F MIPOL1 TXNDC2 GIMAP1 EAF2 LARP4B CLDN4 VIT
B3GALT4 MRGBP MTG2 IL11 XKR6 VAV3 CEP164 LINC00997 GLDN DYTN CYP2S1 YIF1B BIN1 HCG27 ARPC2 SLC17A5 HBD CSGALNACT1 OTUB2 PRH2 CLEC4E ST8SIA3 TMEM229B SLC16A6 NOD2
CD1B AFG3L1P LNP1 CDNF PRTG EFHD2 GPR149 CALML3 ZIC3 SCN7A ZC3H12A PLAC8L1 PEBP4 CX3CR1 ARHGAP10 TBC1D26 GREM2 BHMT ANO1 RANBP17 DHRS7B SLC16A5 C7orf25 PALM3 FOXR1
RGS4 PSPN CLMN ADARB2 MYCBP2 KIF9 PGAP6 RDH5 TRIM52 NDUFB7 CRYBG1 LIN28B KANK4 TESMIN DNPEP ANGPT1 ZNF521 ZCCHC24 EPDR1 OTOS BAAT MPP1 SGMS2 SLC23A2 HACD4
DGCR6L CRLF1 GOT1 CD44 MT1A KRR1 ARAF CPPED1 SERTAD4 CKMT1A PGAM1 RAD23B LINC01521 RBM47 LINC02870 COL21A1 ARSD C10orf105 ARHGAP45 RELL2 EEIG1 IRF6 NME2P1 CTSA CES2
SYCP1 AADACL3 SEMA3D CCDC80 MEIOB PTGFRN OR1F2P PLA2G4F CIITA S100A16 ELAC2 C6orf136 GOLT1A OSBPL2 ICAM5 RUNX1 OR2T1 PKDCC GDF2 ZNF718 TYRP1 LRRTM2 KIF1C PRMT2IP LINC01001
SLC22A20P SLC41A1 WFDC2 GALNT8 TEKT4 EFHD1 ZNF765 FBXO27 EIF4E1B NDUFB9 KPNA4 BMAL1 CACNG2 LINC02693 ESRRB LOC285074 MEF2A PROCA1 HYAL1 PLK3 RSPH1 GYPE TMEM145 E2F4 ECSIT
CIMAP1B PREX1 DZIP1 SPINK5 PSMB10 ZBTB7A ECM2 RNF216P1 LOC649294 LOC728637 MGST2 PTCHD4 CDX1 EPHX1 ZNRD2 HCK TMEM132C F5 SRD5A3 SERINC4 FAM194C BLVRB RELT CCHCR1 KLK5
MYLK STAC PER3 LGALS7B TPTE2P3 MYO1C FGF7P6 KDF1 CFL2 PHF1 GBA1LP ABCC4
